microRNA set: cardiac muscle contraction (GO:0060048)
Species: Rattus norvegicus
Database: miEAA, GO Annotations indirect mature

microRNAs (9):
rno-miR-30a-5p rno-miR-338-3p rno-miR-293-5p rno-miR-34a-5p rno-miR-7a-5p rno-miR-21-5p rno-miR-29c-3p rno-miR-1-3p rno-miR-30c-5p
